PLXDC2 (Homo sapiens): relations recorded in MSigDB transcription factor motif sets

PLXDC2 has its expression controlled by EBF2; ELK1; FOXO1; FOXO4; HMGA1; HSF1; MAZ; SOX9; SRY; STAT5A; STAT6; VDR; ZIC1; ZIC2.